Organism: Homo sapiens
Source: Human Phenotype Ontology gene annotations

Genes with this phenotype in their diseases (210):
- AARS1: Trichothiodystrophy (ORPHA:33364, occasional)
- ABCD4: methylmalonic acidemia with homocystinuria, type cblJ (OMIM:614857, 2/2)
- ACP5: Spondyloenchondrodysplasia with immune dysregulation (OMIM:607944, 3/8)
- ADA2: Diamond-Blackfan anemia (ORPHA:124, very rare)
- AGA: aspartylglucosaminuria (OMIM:208400)
- AK2: reticular dysgenesis (OMIM:267500, 6/6)
- AMN (amnion associated transmembrane protein): Imerslund-Gräsbeck syndrome (ORPHA:35858, frequent)
- AMOTL1: craniofaciocardiohepatic syndrome (OMIM:621192, 1/1)
- ANAPC1: Rothmund-Thomson syndrome type 1 (ORPHA:221008, occasional)
- AP3B1: Hermansky-Pudlak syndrome 2 (OMIM:608233, 2/2)
- AP3D1: Hermansky-Pudlak syndrome 10 (OMIM:617050, 1/1)
- ASXL1: Aggressive systemic mastocytosis (ORPHA:98850, occasional)
- ATRX: Alpha-thalassemia-myelodysplastic syndrome (ORPHA:231401, very frequent)
- BCOR: Acute promyelocytic leukemia (ORPHA:520, occasional)
- BLNK: agammaglobulinemia 4, autosomal recessive (OMIM:613502, 1/2); Autosomal non-syndromic agammaglobulinemia (ORPHA:33110, occasional)
- BTK: X-linked agammaglobulinemia (ORPHA:47, frequent); Bruton-type agammaglobulinemia (OMIM:300755, 9/22)
- C1GALT1C1: hemolytic uremic syndrome, atypical, 8, with rhizomelic short stature (OMIM:301110, 1/2)
- CAMK2B: intellectual developmental disorder, autosomal dominant 54 (OMIM:617799, 1/10)
- CARS1: Trichothiodystrophy (ORPHA:33364, occasional)
- CBL: Aggressive systemic mastocytosis (ORPHA:98850, occasional)
- CD40: hyper-IgM syndrome type 3 (OMIM:606843)
- CD40LG: hyper-IgM syndrome type 1 (OMIM:308230, 39/62)
- CD79A: agammaglobulinemia 3, autosomal recessive (OMIM:613501, 1/1); Autosomal non-syndromic agammaglobulinemia (ORPHA:33110, occasional)
- CD79B: Autosomal non-syndromic agammaglobulinemia (ORPHA:33110, occasional)
- CIITA (class II major histocompatibility complex transactivator): MHC class II deficiency (OMIM:209920); Immunodeficiency by defective expression of MHC class II (ORPHA:572, occasional)
- CLPB: 3-methylglutaconic aciduria type 7a (OMIM:619835, 5/6); Autosomal dominant severe congenital neutropenia (ORPHA:486, obligate); 3-methylglutaconic aciduria, type VIIB (OMIM:616271, 14/19); 1 more
- COG4: microcephalic osteodysplastic dysplasia, Saul-Wilson type (OMIM:618150, 11/14)
- COPZ1: severe congenital neutropenia 12 (OMIM:621439, 3/3)
- CRELD1: Jeffries-Lakhani neurodevelopmental syndrome (OMIM:620771, 1/18)
- CSF3R: autosomal recessive severe congenital neutropenia due to CSF3R deficiency (OMIM:617014, 4/4)
- CUBN: Imerslund-Gräsbeck syndrome (ORPHA:35858, frequent)
- CXCR4: WHIM syndrome 1 (OMIM:193670); WHIM syndrome (ORPHA:51636, very frequent)
- DBR1: Trichothiodystrophy (ORPHA:33364, occasional)
- DCLRE1C: Omenn syndrome (OMIM:603554, 1/1)
- DIAPH1: DIAPH1-related sensorineural hearing loss-thrombocytopenia syndrome (ORPHA:494444, frequent)
- DNAJC21: Shwachman-Diamond syndrome (ORPHA:811, very frequent); Shwachman-Diamond syndrome 1 (OMIM:260400); bone marrow failure syndrome 3 (OMIM:617052, 4/4)
- EFL1: Shwachman-Diamond syndrome (ORPHA:811, very frequent); Shwachman-Diamond syndrome 2 (OMIM:617941, 5/5)
- EIF2AK3: Wolcott-Rallison syndrome (ORPHA:1667, frequent)
- ELANE: severe congenital neutropenia 1 (OMIM:202700); Autosomal dominant severe congenital neutropenia (ORPHA:486, obligate)
- EPG5: Vici syndrome (OMIM:242840, 1/27)
- ERCC2: Trichothiodystrophy (ORPHA:33364, occasional)
- ERCC3 (ERCC excision repair 3, TFIIH core complex helicase subunit): Trichothiodystrophy (ORPHA:33364, occasional)
- ETV6 (ETS variant transcription factor 6): thrombocytopenia 5 (OMIM:616216, 2/13)
- EXOC3L2: brain malformation renal syndrome (OMIM:620943, 1/1)
- FAAP100: Fanconi anemia complementation group X (OMIM:621258, 1/1)
- FANCA: Fanconi anemia complementation group A (OMIM:227650)
- FANCC: Fanconi anemia complementation group C (OMIM:227645, 11/11)
- FANCD2: Fanconi anemia complementation group D2 (OMIM:227646)
- FANCE: Fanconi anemia complementation group E (OMIM:600901)
- FANCG: Fanconi anemia complementation group G (OMIM:614082)
- FANCI: Fanconi anemia complementation group I (OMIM:609053, 2/3)
- FBXL4: mitochondrial DNA depletion syndrome 13 (OMIM:615471, 13/70)
- FBXW7: developmental delay, hypotonia, and impaired language (OMIM:620012, 2/35)
- FDX2: mitochondrial myopathy, episodic, with optic atrophy and reversible leukoencephalopathy (OMIM:251900, very rare)
- FH: Fumaric aciduria (ORPHA:24, occasional)
- FIP1L1: Acute promyelocytic leukemia (ORPHA:520, occasional)
- FMO3: severe primary trimethylaminuria (OMIM:602079)
- FNIP1: immunodeficiency 93 and hypertrophic cardiomyopathy (OMIM:619705, 2/3)
- FOXP3 (forkhead box P3): Immune dysregulation-polyendocrinopathy-enteropathy-X-linked syndrome (ORPHA:37042, occasional); immune dysregulation-polyendocrinopathy-enteropathy-X-linked syndrome (OMIM:304790, 11/88)
- FUT8: congenital disorder of glycosylation with defective fucosylation 1 (OMIM:618005, 1/3)
- G6PC3: autosomal recessive severe congenital neutropenia due to G6PC3 deficiency (OMIM:612541, 12/12)
- GALE: thrombocytopenia 13, syndromic (OMIM:620776, 6/9)
- GATA1: Diamond-Blackfan anemia (ORPHA:124, very rare); X-linked dyserythropoietic anemia (OMIM:300835, 6/8)
- GATA2: monocytopenia with susceptibility to infections (OMIM:614172, 1/1)
- GFI1: Nonimmune Chronic Idiopathic Neutropenia, Adult (OMIM:607847); Autosomal dominant severe congenital neutropenia (ORPHA:486, obligate); neutropenia, severe congenital, 2, autosomal dominant (OMIM:613107)
- GINS1: combined immunodeficiency due to GINS1 deficiency (OMIM:617827, 5/5)
- GINS3: Meier-Gorlin syndrome 9 (OMIM:621512, 5/6)
- GSS: glutathione synthetase deficiency with 5-oxoprolinuria (OMIM:266130)
- GTF2E2: Trichothiodystrophy (ORPHA:33364, occasional)
- GTF2H5: Trichothiodystrophy (ORPHA:33364, occasional); trichothiodystrophy 3, photosensitive (OMIM:616395, 1/1)
- HAX1: Kostmann syndrome (OMIM:610738, 2/2)
- HEATR3: Diamond-Blackfan anemia (ORPHA:124, very rare)
- HSCB (HscB mitochondrial iron-sulfur cluster cochaperone): anemia, sideroblastic, 5 (OMIM:619523, 1/1)
- HTRA2 (HtrA serine peptidase 2): 3-methylglutaconic aciduria type 8 (OMIM:617248)
- IARS2: Leigh syndrome (ORPHA:506, very rare)
- ICOSLG: immunodeficiency 119 (OMIM:620825, 1/1)
- IFNG: Idiopathic aplastic anemia (ORPHA:88, occasional)
- IGHM: autosomal recessive agammaglobulinemia 1 (OMIM:601495, 6/19); Autosomal non-syndromic agammaglobulinemia (ORPHA:33110, occasional)
- IGLL1: Autosomal non-syndromic agammaglobulinemia (ORPHA:33110, occasional)
- IKBKG: autoinflammatory disease, X-linked (OMIM:301081, 1/3)
- IL6ST: hyper-IgE recurrent infection syndrome 4A, autosomal dominant (OMIM:619752, 1/12)
- IL7R: T-B+NK+ severe combined immunodeficiency due to IL-7Ralpha deficiency (ORPHA:169154, occasional)
- IRAK4 (interleukin 1 receptor associated kinase 4): Transient predisposition to invasive pyogenic bacterial infection (ORPHA:70592, very frequent)
- IRF2BP2: Acute promyelocytic leukemia (ORPHA:520, occasional)
- JAGN1: autosomal recessive severe congenital neutropenia due to JAGN1 deficiency (OMIM:616022, 12/12)
- LAMTOR2: Primary immunodeficiency syndrome due to P14/LAMTOR2 deficiency (ORPHA:90023, very frequent); primary immunodeficiency syndrome due to p14 deficiency (OMIM:610798)
- LBR: Pelger-Huet anomaly (OMIM:169400, 1/11)
- LMBRD1 (LMBR1 domain containing 1): methylmalonic aciduria and homocystinuria type cblF (OMIM:277380, 2/12); Methylmalonic acidemia with homocystinuria type cblF (ORPHA:79284, occasional)
- LRRC8A: Autosomal non-syndromic agammaglobulinemia (ORPHA:33110, occasional)
- LYST: Chédiak-Higashi syndrome (ORPHA:167, occasional); Chediak-Higashi syndrome (OMIM:214500)
- MAD2L2: Fanconi anemia complementation group V (OMIM:617243, 1/1)
- MDM4: bone marrow failure syndrome 6 (OMIM:618849)
- MECOM: radioulnar synostosis with amegakaryocytic thrombocytopenia 2 (OMIM:616738, 1/3)
- MMAA: methylmalonic aciduria, cblA type (OMIM:251100)
- MMAB: methylmalonic aciduria, cblB type (OMIM:251110)
- MMACHC: Methylmalonic acidemia with homocystinuria, type cblC (ORPHA:79282, occasional); methylmalonic aciduria and homocystinuria type cblC (OMIM:277400)
- MMUT: Vitamin B12-unresponsive methylmalonic acidemia type mut0 (ORPHA:289916, occasional); Vitamin B12-unresponsive methylmalonic acidemia type mut- (ORPHA:79312, occasional); methylmalonic aciduria due to methylmalonyl-CoA mutase deficiency (OMIM:251000, 1/1)
- MPLKIP (M-phase specific PLK1 interacting protein): Trichothiodystrophy (ORPHA:33364, occasional)
- MSN: combined immunodeficiency due to moesin deficiency (OMIM:300988)
- MTR: methylcobalamin deficiency type cblG (OMIM:250940, 1/3)
- MTRR: Methylcobalamin deficiency type cblE (ORPHA:2169, occasional)
- MYD88: Transient predisposition to invasive pyogenic bacterial infection (ORPHA:70592, very frequent)
- MYSM1: Congenital progressive bone marrow failure-B-cell immunodeficiency-skeletal dysplasia syndrome (ORPHA:508542, frequent)
- NABP1: Acute promyelocytic leukemia (ORPHA:520, occasional)
- NCAPG2: Khan-Khan-Katsanis syndrome (OMIM:618460, 1/2)
- NDUFA6: mitochondrial complex I deficiency, nuclear type 33 (OMIM:618253, 1/4)
- NPM1: Acute promyelocytic leukemia (ORPHA:520, occasional)
- NRAS: autoimmune lymphoproliferative syndrome type 4 (OMIM:614470)
- NUMA1: Acute promyelocytic leukemia (ORPHA:520, occasional)
- PACS2: developmental and epileptic encephalopathy, 66 (OMIM:618067, 2/13)
- PCCA: propionic acidemia (OMIM:606054)
- PCCB: propionic acidemia (OMIM:606054)
- PGM3: PGM3-CDG (ORPHA:443811, occasional); immunodeficiency 23 (OMIM:615816, 2/8)
- PIK3CD: Autosomal non-syndromic agammaglobulinemia (ORPHA:33110, occasional)
- PIK3R1: Autosomal non-syndromic agammaglobulinemia (ORPHA:33110, occasional); agammaglobulinemia 7, autosomal recessive (OMIM:615214, 1/1)
- PML: Acute promyelocytic leukemia (ORPHA:520, occasional)
- PRDX1: methylmalonic aciduria and homocystinuria type cblC (OMIM:277400)
- PRF1: Idiopathic aplastic anemia (ORPHA:88, occasional); Familial hemophagocytic lymphohistiocytosis (ORPHA:540, frequent)
- PRKAR1A: Acute promyelocytic leukemia (ORPHA:520, occasional)
- PTCRA: immunodeficiency 126, susceptibility to (OMIM:620931, 1/1)
- RAB27A: Griscelli syndrome type 2 (ORPHA:79477, frequent)
- RAC2: immunodeficiency 73b with defective neutrophil chemotaxis and lymphopenia (OMIM:618986, 3/3)
- RAG1: Omenn syndrome (OMIM:603554, 1/1)
- RAG2: Omenn syndrome (OMIM:603554, 1/1)
- RARA: Acute promyelocytic leukemia (ORPHA:520, occasional)
- RBSN: congenital myelofibrosis with anemia, neutropenia, developmental delay, and ocular abnormalities (OMIM:620939, 3/3)
- RC3H1: hemophagocytic lymphohistiocytosis, familial, 6 (OMIM:618998, 1/1)
- RECQL4: Rothmund-Thomson syndrome type 2 (ORPHA:221016, occasional)
- RFX5: Immunodeficiency by defective expression of MHC class II (ORPHA:572, occasional)
- RFXANK: Immunodeficiency by defective expression of MHC class II (ORPHA:572, occasional)
- RFXAP: MHC class II deficiency 4 (OMIM:620817, 1/3); Immunodeficiency by defective expression of MHC class II (ORPHA:572, occasional)
- RMRP: Cartilage-hair hypoplasia (ORPHA:175, very frequent); cartilage-hair hypoplasia (OMIM:250250)
- RNF113A: Trichothiodystrophy (ORPHA:33364, occasional)
- RPL11: Diamond-Blackfan anemia 7 (OMIM:612562); Diamond-Blackfan anemia (ORPHA:124, very rare)
- RPL15: Diamond-Blackfan anemia (ORPHA:124, very rare)
- RPL17 (ribosomal protein L17): Diamond-Blackfan anemia 22 (OMIM:621262, 4/10)
- RPL18: Diamond-Blackfan anemia 18 (OMIM:618310, 2/2); Diamond-Blackfan anemia (ORPHA:124, very rare)
- RPL26: Diamond-Blackfan anemia (ORPHA:124, very rare); Diamond-Blackfan anemia 11 (OMIM:614900, 1/1)
- RPL27: Diamond-Blackfan anemia (ORPHA:124, very rare)
- RPL31: Diamond-Blackfan anemia (ORPHA:124, very rare)
- RPL35: Diamond-Blackfan anemia (ORPHA:124, very rare)
- RPL35A: Diamond-Blackfan anemia (ORPHA:124, very rare)
- RPL5: Diamond-Blackfan anemia (ORPHA:124, very rare)
- RPL8: Diamond-Blackfan anemia (ORPHA:124, very rare)
- RPL9: Diamond-Blackfan anemia (ORPHA:124, very rare)
- RPS10 (ribosomal protein S10): Diamond-Blackfan anemia (ORPHA:124, very rare)
- RPS15A: Diamond-Blackfan anemia (ORPHA:124, very rare)
- RPS17: Diamond-Blackfan anemia 4 (OMIM:612527); Diamond-Blackfan anemia (ORPHA:124, very rare)
- RPS19: Diamond-Blackfan anemia (ORPHA:124, very rare); Diamond-Blackfan anemia 1 (OMIM:105650, very rare)
- RPS20: Diamond-Blackfan anemia (ORPHA:124, very rare)
- RPS24: Diamond-Blackfan anemia (ORPHA:124, very rare)
- RPS26: Diamond-Blackfan anemia (ORPHA:124, very rare)
- RPS27: Diamond-Blackfan anemia (ORPHA:124, very rare)
- RPS28: Diamond-Blackfan anemia (ORPHA:124, very rare)
- RPS29: Diamond-Blackfan anemia (ORPHA:124, very rare)
- RPS7: Diamond-Blackfan anemia 8 (OMIM:612563); Diamond-Blackfan anemia (ORPHA:124, very rare)
- RUNX1: Aggressive systemic mastocytosis (ORPHA:98850, occasional)
- SAMD9: monosomy 7 myelodysplasia and leukemia syndrome 2 (OMIM:619041)
- SAMD9L (sterile alpha motif domain containing 9 like): ataxia-pancytopenia syndrome (OMIM:159550)
- SBDS: Shwachman-Diamond syndrome (ORPHA:811, very frequent); Idiopathic aplastic anemia (ORPHA:88, occasional); Shwachman-Diamond syndrome 1 (OMIM:260400)
- SCO2: cardioencephalomyopathy, fatal infantile, due to cytochrome c oxidase deficiency 1 (OMIM:604377, 1/1)
- SEC61A1: severe congenital neutropenia 11 (OMIM:620674, 1/1); hyperuricemic nephropathy, familial juvenile type 4 (OMIM:617056, 2/6)
- SF3B1: Acquired idiopathic sideroblastic anemia (ORPHA:75564, very rare)
- SH2D1A: X-linked lymphoproliferative disease due to SH2D1A deficiency (OMIM:308240, 12/57)
- SLC30A7: ZIEGLER-HUANG SYNDROME (OMIM:620501, 2/2)
- SLC35A1: SLC35A1-CDG (ORPHA:238459, very frequent); SLC35A1-congenital disorder of glycosylation (OMIM:603585)
- SLC37A4: glycogen storage disease Ib (OMIM:232220, 34/34)
- SLC46A1: hereditary folate malabsorption (OMIM:229050)
- SMARCAL1: Schimke immuno-osseous dysplasia (ORPHA:1830, frequent); Schimke immuno-osseous dysplasia (OMIM:242900, 1/2)
- SMARCD2: specific granule deficiency 2 (OMIM:617475, 4/4)
- SPI1: Autosomal non-syndromic agammaglobulinemia (ORPHA:33110, occasional)
- SRP19: Autosomal dominant severe congenital neutropenia (ORPHA:486, obligate)
- SRP54: neutropenia, severe congenital, 8, autosomal dominant (OMIM:618752, 3/3); Shwachman-Diamond syndrome 1 (OMIM:260400)
- SRP68: neutropenia, severe congenital, 10, autosomal recessive (OMIM:620534, 1/1)
- SRSF2: Aggressive systemic mastocytosis (ORPHA:98850, occasional)
- STAT3: Acute promyelocytic leukemia (ORPHA:520, occasional)
- STAT4: disabling pansclerotic morphea of childhood (OMIM:620443, 3/4)
- STAT5B: Acute promyelocytic leukemia (ORPHA:520, occasional)
- STK4: combined immunodeficiency due to STK4 deficiency (OMIM:614868, 5/7)
- STX11: familial hemophagocytic lymphohistiocytosis 4 (OMIM:603552, 5/7); Familial hemophagocytic lymphohistiocytosis (ORPHA:540, frequent)
- STXBP2: Familial hemophagocytic lymphohistiocytosis (ORPHA:540, frequent)
- TAFAZZIN: Barth syndrome (ORPHA:111, frequent); Barth syndrome (OMIM:302060, 5/5)
- TARS1: Trichothiodystrophy (ORPHA:33364, occasional)
- TBL1XR1: Acute promyelocytic leukemia (ORPHA:520, occasional)
- TCF3: Autosomal non-syndromic agammaglobulinemia (ORPHA:33110, occasional)
- TCIRG1 (T cell immune regulator 1, ATPase H+ transporting V0 subunit a3): Autosomal dominant severe congenital neutropenia (ORPHA:486, obligate)
- TCN2: transcobalamin II deficiency (OMIM:275350); Transcobalamin II deficiency (ORPHA:859, frequent)
- TDP2: spinocerebellar ataxia, autosomal recessive 23 (OMIM:616949)
- TERC: Idiopathic aplastic anemia (ORPHA:88, occasional)
- TERT: dyskeratosis congenita, autosomal dominant 2 (OMIM:613989, 1/6); Idiopathic aplastic anemia (ORPHA:88, occasional)
- TET2: Aggressive systemic mastocytosis (ORPHA:98850, occasional); Myelodysplastic neoplasm with low blasts (ORPHA:98826, very rare); Acquired idiopathic sideroblastic anemia (ORPHA:75564, very rare)
- TFR2: hemochromatosis type 3 (OMIM:604250)
- TFRC: TFRC-related combined immunodeficiency (OMIM:616740)
- THPO: congenital amegakaryocytic thrombocytopenia 2 (OMIM:620481, 2/2)
- TINF2: dyskeratosis congenita, autosomal dominant 3 (OMIM:613990, 2/2); Revesz syndrome (OMIM:268130, 1/1)
- TLR8: immunodeficiency 98 with autoinflammation, X-linked (OMIM:301078, 6/6)
- TONSL: SPONASTRIME dysplasia (ORPHA:93357, occasional); spondyloepimetaphyseal dysplasia, sponastrime type (OMIM:271510, very rare)
- TRAC: TCR-alpha-beta-positive T-cell deficiency (OMIM:615387, 2/2)
- TSR2: Diamond-Blackfan anemia (ORPHA:124, very rare)
- UBE2A: X-linked intellectual disability, Nascimento type (ORPHA:163956, occasional)
- UGGT1: Congenital disorder of glycosylation, type IICC (OMIM:621381, 1/10)
- UNC13D: Familial hemophagocytic lymphohistiocytosis (ORPHA:540, frequent)
- USB1: poikiloderma with neutropenia (OMIM:604173, 19/19)
- VPS13B: Cohen syndrome (OMIM:216550, 2/2); Cohen syndrome (ORPHA:193, very frequent)
- VPS33A: mucopolysaccharidosis-plus syndrome (OMIM:617303, 4/5)
- VPS45: congenital neutropenia-myelofibrosis-nephromegaly syndrome (OMIM:615285, 7/7)
- WAS: X-linked severe congenital neutropenia (ORPHA:86788, very frequent); Wiskott-Aldrich syndrome (ORPHA:906, occasional); X-linked severe congenital neutropenia (OMIM:300299, 6/6); 1 more
- WDR1: periodic fever, immunodeficiency, and thrombocytopenia syndrome (OMIM:150550)
- XIAP: X-linked lymphoproliferative disease due to SH2D1A deficiency (OMIM:308240, 12/57)
- ZBTB16: Acute promyelocytic leukemia (ORPHA:520, occasional)

Genes in whose patients this phenotype was looked for and not seen (1):
- ITPR3 (inositol 1,4,5-trisphosphate receptor type 3): immunodeficiency 133 (OMIM:621254, 0/5)

Further genes annotated to more specific terms (18):
- CASP10 (caspase 10)
- CDC40 (cell division cycle 40)
- CTLA4 (cytotoxic T-lymphocyte associated protein 4)
- CXCR2 (C-X-C motif chemokine receptor 2)
- DOCK11 (dedicator of cytokinesis 11)
- FAS (Fas cell surface death receptor)
- FASLG (Fas ligand)
- FCGR3B (Fc gamma receptor IIIb)
- FIBP (FGF1 intracellular binding protein)
- ICOS (inducible T cell costimulator)
- ITCH (itchy E3 ubiquitin protein ligase)
- LRBA (LPS responsive beige-like anchor protein)
- PIK3CG (phosphatidylinositol-4,5-bisphosphate 3-kinase catalytic subunit gamma)
- PNP (purine nucleoside phosphorylase)
- PPIL1 (peptidylprolyl isomerase like 1)
- SASH3 (SAM and SH3 domain containing 3)
- STAT1 (signal transducer and activator of transcription 1)
- TPP2 (tripeptidyl peptidase 2)

Phenotype: Decreased total neutrophil count
Abnormal decrease of absolute number of neutrophils in the blood, per microlitre, compared to a reference range for a given sex and age-group.
Identifier: HP:0001875
Synonyms: Low blood neutrophil count; Low neutrophil count; Neutropenia; Neutropoenia; Peripheral neutropenia
Parent terms: is a Abnormal total neutrophil count
Child terms with annotated genes: Autoimmune neutropenia (21); Severely decreased neutrophil count (1); Cyclically decreased total neutrophil count (4); Persistently decreased total neutrophil count (9); Transiently decreased total neutrophil count (7)
